Phenotype: larval ventral tracheal anastomosis 2
Species: Drosophila melanogaster
Database: FlyBase phenotype annotations (phenotypic class, or the anatomical structure affected)
Description: Any embryonic/larval ventral tracheal anastomosis (FBbt:00000336) that is part of some tracheal metamere 2 (FBbt:00005027) and is connected to some embryonic/larval ganglionic tracheal branch 2 (FBbt:00000328).
Identifier: FBbt:00000339
Synonyms: VA2
Parent terms: is a embryonic/larval ventral tracheal anastomosis; part of tracheal metamere 2

Genes whose perturbation gives this phenotype (1):
- comm (commissureless): comm<1> PMID:8582294
